Set: pbmc cell line
Species: Homo sapiens
Database: Harmonizome dataset TISSUES Text-mining Tissue Protein Expression Evidence Scores
Set type: tissue
Association: protein-tissue associations from automated text-mining of biomedical literature
Measurement: association by text-mining

Genes (692):
CD4, IL2, MBP, LCK, CCR5, TRAC, KNTC1, ACOT1, ERVW-1, IL2RA, IL4, HLA-A, ATL2, CD3G, HLA-B, TNF, APOBEC3G, CXCR4, FYN, HLA-DRB1, FASLG, TMEM11, TMEM132D, NELFCD, THY1,
JAK3, PLCG1, PRF1, CNTN2, ICAM1, CD69, IFNA1, SRC, CSF2, MOG, CD247, LCP2, IL5, HLA-C, CD58, CD5, TAT, CD7, HLA-DRB5, IL1A, SAG, MT4, LTA, ITGAL, CCR3,
PTPN3, IL3, SRSF1, CD40LG, CD1B, HSPD1, MT1B, CXCL12, NFAT5, CD80, ITGA4, PTPN11, JUND, CCL3, TGFB1, ADA, WDR11, CAMKV, TRIM5, CD3D, IL10, JAK1, NFKBIA, SERPINH1, BCL2L1,
PDCL, HLA-DRB4, PTPN12, CNTN5, REL, JUN, PTPRD, IL1B, CD40, IL9, TFDP3, ICAM3, PDC, CASP8, CCND2, PLP1, TFRC, TNFSF10, IL15, CD276, RBP3, HBZ, CD44, CD8B, CDR2,
APOBEC3H, LAT, CASP3, MYB, STAT3, CXCR3, LOXL1, GZMB, ANXA5, NOB1, CCL13, FOS, CCR1, CACNA2D4, TXN, FN1, CD2, CR2, APOBEC3D, PNP, CD81, CD86, CD48, VAV1, TP53,
CCR2, JUNB, AKT1, CTLA4, FCER2, PTPRCAP, MMP11, JAK2, CD8A, FOXP3, CCR4, CD1C, BST2, B2M, TMPO, PTPRC, VCAM1, PSIP1, MT1F, CREB1, GNG8, ITK, STAT1, IL4R, HLA-E,
CDK6, MRAP, GPR15, NCAM1, IL9R, PPIA, GATA3, TG, TNFSF13B, BANF1, TAL1, CD79A, ATM, CBL, STIL, GRB2, BCL3, LGALS1, CCND3, IL7, SARS1, HLA-DQB3, EPOR, FBXO17, OAT,
IL6, TNFRSF1A, COMMD3, CD19, BCL11B, IGHV3-30, BIRC3, XIAP, MT1H, SELL, IFNG, MT1X, MT1G, NIFK, BIRC5, TRBV5-4, CD28, SYK, FADD, DPP4, CD6, TK1, HRAS, ALB, MT1E,
DGKA, BAX, CD38, CCR7, RAF1, CDK4, TSHR, ZHX1, ICAM2, RAG2, DNTT, BCL2, MED10, IFNB1, HSPA9, VPS50, LYZ, LYN, ABL1, ETS1, CDR1, CCNT1, C1R, SKAP1, HLA-DPB1,
YY1, PTPA, TYK2, KCNG1, CCND1, PLVAP, TNFRSF21, WT1, MAPKBP1, TRAV38-2DV8, NBPF15, NBPF9, LGALS9, PMEL, APOBEC3C, CCR8, RASGRP1, KRAS, SOS1, HEXIM1, LSP1, INS, KHDRBS1, NDUFA5, TNFSF4,
PTPN13, FYB1, PLEKHA3, PDLIM7, SCGB2A2, TNFSF8, B3GAT1, BIRC2, CCL22, MRPL37, INMT, METTL9, NFKBIB, TRGC2, PI3, OR10A4, CD34, MT1A, PARP1, H2AC20, H2AC19, H2AC18, BCAR1, SPN, RELA,
STAT5A, ITFG1, IRAG2, HS1BP3, GLB1, GAB2, FCGR1A, NR3C1, GOLIM4, CXCL10, GAD2, EIF3M, CDA, PRR7, RNLS, CIITA, CKAP2, CXCL8, TF, CD72, MT2A, CR1, CENPV, GZMA, PPIB,
MRPS31, CASP9, CD59, LAMP1, IL26, GFI1, NBPF10, CD47, TMBIM6, AIFM1, RMND5A, HRG, KIR2DL1, HPRT1, ITGAM, TARS1, KLRB1, CCR9, POU2F1, CARD17P, MICA, CIB1, LRCH1, SERPINA2, HSPA4,
CCR6, CEP57, IL1RN, TXNIP, NPTN, FBXO10, USP21, APOBEC3B, CCL4, SLK, CDK1, IRF1, SRPRA, TPO, MOV10, TICAM2, CCL4L2, INPP5D, ADAR, STMN1, POLR1D, CCL4L1, GNLY, CDKN2A, LPO,
FUT7, SEMA7A, CD46, PRL, MYC, ITGA6, GTPBP1, MB, HRK, STAT4, PHB2, TPBG, POU2F2, MAGEA3, PPP1R14B, SERP2, KLRK1, HTRA2, ZCCHC7, MLANA, ADAM15, PLD3, WAS, POLDIP3, IRF2,
DHX32, NFKB2, ANPEP, GTPBP2, AFF4, LY6E, LGALS3, SIVA1, HDAC9, LINS1, HIGD1A, IGLV7-43, RPL23, PPP1CA, ANO7, ZNF16, TGM2, CD209, RBFOX2, FAF1, SH2B3, MMP17, POU2AF1, SERPINB6, IL6R,
IFNGR2, HSP90AA1, IL13, MAPK1, GLIS2, PPP2CA, CD53, TCHH, MNX1, NDUFA13, CD55, SLA, STAT6, CDK2, PTHLH, PPP6C, PIGA, PSMB11, ZNF77, IMMT, MTMR1, CASP2, PPP5C, ALPG, ALPP,
KLRA1P, PGK1, ALPL, PPP3CC, PLSCR1, ARL14, STAT5B, PPP2CB, TGFB2, SLCO3A1, ARL6IP1, HLA-DQA1, SLA2, MPLKIP, RAG1, CD83, MSN, VIL1, RALY, DNAH8, NCK1, COL17A1, ZNF7, GSTA1, ODC1,
TRAT1, CMKLR2, PPEF1, CANX, MAL, CD82, PPCDC, CD1D, PPP1CB, BPIFC, ZHX2, MYCT1, H4C11, H4C9, H4C8, H4C3, H4C6, H4C14, H4C5, H4C4, H4C1, H4C2, H4C12, H4C15, RBM15,
H4C13, TNFRSF18, H4C16, LILRP1, IGKC, MAP4K5, IFNA2, HNRNPLL, PSMG1, CD27, PPP3CB, HCFC1, FMNL3, HCK, NGFR, TBX21, LTF, MIF, GSTA3, CLNK, LAG3, PPP1CC, GSTA4, ARHGAP44, GSTA2,
RP9, HECW1, RELB, ITGA5, FUT4, CCL17, CASP10, SCD5, UMOD, SATB1, HDAC11, TLCD3A, IL31RA, CD74, IKBKB, SRSF7, SOCS3, IL18, CSF1, PPP3CA, DSG3, TOP1, MAG, THEMIS, COG5,
PDE7A, VIPR2, MUC1, CSN1S1, TSKU, CAMK2B, CDKN1A, FKBP1C, PASD1, GFI1B, RANGRF, HSPB3, TSG101, MAPK8, LMO1, SPTLC2, KIF1C, FCER1A, PRNT, SF1, PRDM2, NCR3, ITGAD, ENGASE, MTDH,
PIK3CD, CDC37, ANAPC5, CSF2RA, C8G, COX6A1, LRBA, NLRP12, PIK3CB, IL21R, DYNC1I2, REV3L, ESYT1, TSC22D3, SHKBP1, ST14, CHPF, MMP12, IL12B, ME2, CYLD, ME1, IL3RA, RPGRIP1, IL5RA,
ME3, CRYBB1, ANXA11, HSPA1B, KLK15, NPC1, SERPINA7, ABCG2, PLA2G10, TPSG1, APCS, PIGN, PANX1, DEAF1, FCGR2A, DFFA, PTAFR, FOXO3, FAP, ACTA1, IARS1, NFIL3, TRIM47, TNP1, CXXC5,
CRTC1, SLCO1A2, TIMD4, CCL3L1, CPD, MMP10, MT3, DUSP5, PLA2G2A, EPCAM, PIR, DCK, CFH, TFAM, LHCGR, EMP2, HSPB7, ADAM8, DCT, DDX4, PIK3CA, HSPA1A, BHLHE40, KLHL2, MTO1,
ADSS2, PMS1, BRD4, BCL2L11, PTPN2, GRAP2, EIF2AK4, RIPK2, MMP16, SDC2, PDHX, ALYREF, ACTG2, P4HTM, TNKS2, PDGFRB, LIM2, TNFRSF10A, MOGS, MYBL2, PRP4K, KIF11, TLK1, RPS6, CACNA1H,
CCL27, NPB, NDUFB9, NEXN, MAPK11, CSF1R, STK4, ADH4, PDS5B, HVCN1, CKMT1B, ECI1, CKMT2, PRKD3, ABCB1, CACNA1B, ADORA3, PLK4, PXN, DROSHA, MVP, ADCY1, DAXX, PRDM1, GABARAP,
HSD11B2, GSK3B, ROBO1, TTR, KLRG1, E2F1, ADH1B, MARK3, RNASEH2A, PCSK6, NME4, NME3, PF4, WARS1, PRSS3, CD37, LYL1
